Organism: Candida tropicalis MYA-3404
Source: Gene Ontology annotations
Aspect: biological process
Evidence codes: IEA electronic annotation

Genes annotated directly: acts upstream of or within, IEA (9):
RSR1, PUF3, CTRG_05036, MDM34, CTRG_04330, CTRG_05812, CTRG_00283, CTRG_04392, SAM37

Further genes annotated to more specific terms (11):
TIM12, TIM9, NUO2, NUO1, TIM13, DNM1, CTRG_03104, CTRG_00441, TIM10, TIM8, SAM51

GO term: mitochondrion organization
A process that is carried out at the cellular level which results in the assembly, arrangement of constituent parts, or disassembly of a mitochondrion; includes mitochondrial morphogenesis and distribution, and replication of the mitochondrial genome as well as synthesis of new mitochondrial components.
Identifier: GO:0007005
Synonyms: mitochondria organization; mitochondrial biogenesis; mitochondrial organization; mitochondrion biogenesis; mitochondrion organisation
Parent terms: is a organelle organization
Child terms with annotated genes: mitochondrial fission (1); mitochondrial membrane organization (6); mitochondrial respiratory chain complex assembly (4)
